Organism: Caenorhabditis elegans
Source: WormBase development annotations

Genes expressed at this stage: WBPaper00040986 (56):
- dsl-1 (Delta-like protein dsl-1)
- pal-1 (Homeobox protein pal-1)
- nhr-69 (Nuclear hormone receptor family member nhr-69)
- zip-8 (bZIP transcription factor 8)
- saeg-2 (Suppressor of activated egl-4 protein 2)
- ceh-16 (Homeobox protein engrailed-like ceh-16)
- ceh-6 (Homeobox protein ceh-6)
- ceh-43 (Homeobox domain-containing protein;Homeobox protein ceh-43)
- ttx-3 (LIM/homeobox protein ttx-3)
- moe-3 (CCCH-type zinc finger protein moe-3)
- rbm-26 (C3H1-type domain-containing protein;RRM domain-containing protein)
- pha-4 (Defective pharyngeal development protein 4)
- lin-26 (Transcription factor lin-26)
- swsn-7 (ARID domain-containing protein;SWI/SNF chromatin remodeling complex subunit swsn-7)
- ceh-21 (Homeobox protein ceh-21)
- fkh-4 (Forkhead box protein fkh-4)
- mnm-2 (Zinc finger protein mnm-2)
- nfyb-1 (Nuclear transcription factor Y subunit nfyb-1)
- alr-1 (Homeobox ARX homolog alr-1)
- nhr-68 (NR LBD domain-containing protein;Nuclear hormone receptor family member nhr-68)
- cdc-5L (Cell division cycle 5-like protein)
- F21D5.9 (C2H2-type domain-containing protein)
- myrf-2 (Myelin regulatory factor homolog 2, N-terminal)
- tps-2 (Alpha,alpha-trehalose-phosphate synthase;Trehalose-6-phosphate phosphatase C-terminal domain-containing protein)
- gadr-1 (pseudo)
- sup-37 (C2H2-type domain-containing protein)
- eor-1 (C2H2-type domain-containing protein;Zinc finger protein)
- madf-10 (MADF domain-containing protein)
- cnd-1 (Neurogenic differentiation factor 1)
- pgp-3 (Multidrug resistance protein pgp-3)
- R144.3 (C2H2-type domain-containing protein)
- glp-1 (glp-1/Notch intracellular domain)
- die-1 (C2H2-type domain-containing protein)
- unc-130 (Forkhead box protein unc-130)
- lsy-27 (Zinc finger protein lsy-27)
- nhr-25 (Nuclear hormone receptor family member nhr-25)
- egl-27 (Egg-laying defective protein 27;GATA-type domain-containing protein)
- egl-5 (Homeobox protein egl-5)
- cep-1 (Transcription factor cep-1)
- ama-1 (DNA-directed RNA polymerase II subunit RPB1)
- sdz-28 (BTB domain-containing protein)
- ges-1 (Gut esterase 1)
- attf-4 (AT hook-containing protein attf-4)
- ceh-41 (Homeobox domain-containing protein)
- dhhc-10 (Palmitoyltransferase)
- lin-39 (Homeobox protein lin-39)
- rad-54.L2 (Helicase ARIP4;Helicase ATP-binding domain-containing protein)
- tbx-8 (T-box transcription factor tbx-8)
- elt-1 (GATA-type domain-containing protein;Transcription factor elt-1)
- C25D7.10 (TPT domain-containing protein)
- C50F7.5 (Basic proline-rich protein)
- elt-6 (Transcription factor elt-6)
- nhr-171 (Nuclear receptor domain-containing protein)
- nhr-49 (NR LBD domain-containing protein;Nuclear hormone receptor family member nhr-49)
- mab-5 (Homeobox protein mab-5)
- nhr-23 (Nuclear hormone receptor family member nhr-23)

Life stage: 429 min post first-cleavage Ce
The time period encompassing the 429th minute post first cleavage at 20 Centigrade with respect to Sulston's lineage tree.
Identifier: WBls:0000540
Parent terms: is a occurrent; is a C. elegans life stage occurring during 1.5-fold embryo; part of 1.5-fold embryo Ce
